GO term: progesterone receptor signaling pathway
Species: Canis lupus familiaris
Database: Gene Ontology annotations
Description: A nuclear receptor-mediated signaling pathway initiated by a progesterone binding to an intracellular receptor of the nuclear receptor protein family, and ending with regulation of a downstream cellular process, e.g. transcription.
Identifier: GO:0050847
Synonyms: intracellular progesterone receptor signaling pathway; nuclear receptor-mediated progesterone signaling pathway; progesterone receptor signalling pathway
Parent terms: is a nuclear receptor-mediated steroid hormone signaling pathway
Aspect: biological process
Evidence codes: IEA electronic annotation

Genes annotated directly: involved in, IEA (7):
UBE3A PHB1 NEDD4 WBP2 ZDHHC7 NCOA1 UBR5
